Organism: Schizosaccharomyces pombe
Source: PomBase single-locus phenotype annotations

Genes whose perturbation gives this phenotype (1):
- ssu72 (RNA polymerase II CTD phosphatase Ssu72): ssu72delta (deletion, gel electrophoresis) PMID:30796050

Phenotype: decreased mitotic DNA replication at rDNA
A cellular process phenotype observed in the vegetative growth phase of the life cycle in which the occurrence of DNA replication is decreased in ribosomal DNA repeats.
Identifier: FYPO:0006860
Synonyms: decreased mitotic DNA replication at rDNA during vegetative growth; decreased mitotic DNA replication at ribosomal DNA; reduced mitotic DNA replication at rDNA
Parent terms: is a abnormal mitotic DNA replication
